Organism: Homo sapiens
Source: Harmonizome dataset TISSUES Text-mining Tissue Protein Expression Evidence Scores
Set type: tissue
Association: protein-tissue associations from automated text-mining of biomedical literature
Measurement: association by text-mining

Genes (11):
- PHF13 (PHD finger protein 13)
- DUOX2 (dual oxidase 2)
- DUOX1 (dual oxidase 1)
- HBE1 (hemoglobin subunit epsilon 1)
- CFTR (CF transmembrane conductance regulator)
- GSTA3 (glutathione S-transferase alpha 3)
- GSTA4 (glutathione S-transferase alpha 4)
- GSTA2 (glutathione S-transferase alpha 2)
- GSTA1 (glutathione S-transferase alpha 1)
- CSF2 (colony stimulating factor 2)
- DECR1 (2,4-dienoyl-CoA reductase 1)

Gene list: tracheobronchial epithelial cell line
